# periodic fever-infantile enterocolitis-autoinflammatory syndrome

Organism: Homo sapiens
Source: GenCC gene-disease validity submissions

Genes (1):
- NLRC4 (NLR family CARD domain containing 4): definitive (autosomal dominant, Illumina) PMID:25217959 PMID:25217960; strong (autosomal dominant, Labcorp Genetics (formerly Invitae)) PMID:25217959 PMID:25217960; supportive (autosomal dominant, Orphanet) PMID:25217959 PMID:25217960; strong (autosomal dominant, PanelApp Australia) PMID:25217959 PMID:25217960

Identifier: MONDO:0014472
